CSK (C-terminal Src kinase)
Homo sapiens, KEA3, prePPI library

Content: binding partners predicted by PrePPI

Interacting proteins (1054):
AAK1, ABI1, ABI3, ABL1, ABL2, ACAP1, ACVR1, ACVR1B, ACVR2A, ACVR2B, ACVRL1, ADGRB1, ADNP, ADORA2A, ADRB2, AIF1, AKT1, AKT2, AKT3, ALK, ALX4, ANKK1, APBB1IP, APC, APP,
ARAF, ARHGAP10, ARHGAP17, ARHGAP26, ARHGAP32, ARHGAP4, ARHGAP42, ARHGDIA, ARHGEF1, ARHGEF11, ARHGEF12, ARHGEF2, ARHGEF38, ARHGEF4, ARRB1, ARRB2, ARRDC1, ARTN, ASAP1, ASCL2, ASH2L, ATF5, ATM, ATP5F1A, ATXN2L,
ATXN7L3, AURKA, AURKB, AXIN1, AXIN2, AXL, B4GALT1, B4GALT7, BAG4, BAG6, BAIAP2L2, BAP1, BAZ1B, BCAR1, BCKDK, BCL11B, BCL2, BCL6, BCR, BDKRB2, BECN1, BLK, BMPR2, BMX, BORCS6,
BRAF, BRCA1, BRCA2, BRD4, BRSK2, BTG2, BTK, BTLA, BUB1, BUB1B, CAD, CALR, CAMK1, CAMK1D, CAMK2G, CAMKK2, CAPN1, CARD11, CASK, CASP3, CAV1, CBL, CBLB, CBLC, CCNA2,
CCNB1, CCND1, CCND2, CCND3, CCNE1, CCNF, CCNG1, CCNG2, CCNY, CD244, CD247, CD28, CD3E, CD40, CD44, CD5, CD74, CD96, CDC25B, CDC37, CDC42BPA, CDC42BPB, CDC42BPG, CDC6, CDC7,
CDH5, CDIP1, CDK1, CDK10, CDK11B, CDK12, CDK13, CDK16, CDK17, CDK18, CDK2, CDK20, CDK4, CDK5, CDK5R1, CDK6, CDK7, CDK8, CDK9, CDKL1, CDKL3, CDKN1A, CDKN1B, CDKN2A, CDKN2B,
CDKN2C, CDKN2D, CDKN3, CDX2, CEBPA, CELA1, CEP152, CFL1, CGRRF1, CHEK1, CHEK2, CHERP, CIC, CILK1, CLIC4, CLK1, CLK2, CLK3, CLK4, CLUH, CMA1, CNPPD1, COQ8A, CPSF6, CREBBP,
CRK, CRKL, CSF1R, CSK, CSNK1A1, CSNK1A1L, CSNK1D, CSNK1E, CSNK1G1, CSNK1G2, CSNK1G3, CSNK2A1, CSNK2A2, CSNK2A3, CSNK2B, CTBP1, CTLA4, CTNNB1, CTNNBIP1, CTRB1, CTRB2, CTRC, CTRL, CTSG, CTTN,
CUL1, CUL2, CUL3, CUL4A, CUL5, CUL7, CXXC1, DAB2, DAG1, DAPK2, DAPK3, DAPP1, DBNL, DCTN1, DDR1, DDR2, DEAF1, DEF6, DENND4B, DGKZ, DHX37, DIAPH1, DIPK1A, DIPK1B, DLG2,
DLG3, DLG5, DNAJA3, DNASE1L2, DNMT1, DOCK1, DOCK2, DOCK3, DOCK4, DOCK5, DOK1, DOK2, DOK3, DTX1, DVL2, DYRK1A, DYRK1B, DYRK2, E2F4, E2F5, E2F7, EEF2K, EFHD2, EFS, EGFR,
EIF2AK1, EIF2AK2, EIF4E, ELAVL1, EMC8, EMD, EMP3, ENG, EP300, EPHA1, EPHA10, EPHA2, EPHA3, EPHA4, EPHA5, EPHA6, EPHA7, EPHA8, EPHB1, EPHB2, EPHB3, EPHB4, EPHB6, EPS8L1, EPS8L2,
EPS8L3, ERBB2, ERBB3, ERBB4, ERF, ERN1, ERN2, ESR1, ESRRA, ESYT1, ETS1, EYA3, F8A1, FAM110A, FANCA, FCHSD1, FCHSD2, FER, FES, FGD2, FGFR1, FGFR2, FGFR3, FGFR4, FGFRL1,
FGR, FHL2, FKBP1A, FKBP4, FLT1, FLT3, FLT4, FMNL1, FMNL3, FN1, FNBP1, FOXO1, FOXO4, FRK, FRMD8, FRS3, FUT8, FYB1, FYN, FYRD1, G3BP1, GAB2, GABBR1, GAK, GDF11,
GEMIN7, GJA1, GLI3, GNAI2, GPKOW, GRAP, GRAP2, GRAPL, GRB10, GRB2, GRK1, GRK2, GRK3, GRK5, GRK6, GSK3A, GSK3B, GSN, GTPBP4, GUCD1, GUCY2D, GZMA, GZMB, GZMH, H4C16,
HCK, HCLS1, HDAC1, HDAC4, HDGF, HGS, HHEX, HIPK1, HIPK2, HMGB2, HNRNPK, HOXD1, HRAS, HSF1, HSP90AA1, HSP90AB1, HSPA5, HSPA8, HTT, ICMT, ID2, ID3, IFI30, IFNG, IFNLR1,
IGF1, IGF1R, IGFBP3, IGFBP6, IKBKB, IKBKE, IKZF3, IL10, IL12B, IL2RA, IL2RG, ILK, ILKAP, ING1, ING4, ING5, INPP5D, INPPL1, INSR, INSRR, IP6K1, IRAK1, IRAK2, IRAK3, IRAK4,
IRF2, IRF2BP2, IRF6, IRS1, IRS2, ITCH, ITGB2, ITK, ITSN2, JAK1, JAK2, JAK3, JUN, KALRN, KAT2B, KCNAB2, KCNK4, KDM6B, KDR, KHDRBS1, KIN, KISS1R, KIT, KLF10, KLF11,
KLF4, KLK1, KLK10, KLK13, KLK3, KLK5, KLK7, KMT2A, KMT2B, KSR1, L3MBTL2, LAIR1, LARP4B, LASP1, LBX1, LCK, LCP2, LILRB1, LIMD1, LIMD2, LIMK1, LIMK2, LMTK1, LMTK2, LMTK3,
LRRK1, LRRK2, LSM1, LYN, MAD2L2, MADD, MAP2K1, MAP2K2, MAP2K3, MAP2K5, MAP2K6, MAP2K7, MAP3K10, MAP3K11, MAP3K14, MAP3K20, MAP3K21, MAP3K3, MAP3K4, MAP3K5, MAP3K6, MAP3K7, MAP3K8, MAP3K9, MAP4K1,
MAP4K2, MAP4K3, MAP4K4, MAP4K5, MAPK1, MAPK11, MAPK12, MAPK13, MAPK14, MAPK15, MAPK3, MAPK6, MAPK7, MAPK8IP1, MAPK8IP2, MAPK8IP3, MAPK9, MAPKAPK2, MAPKAPK3, MAPRE1, MARK2, MARK3, MARK4, MAST1, MAST2,
MAST3, MAST4, MASTL, MATK, MAZ, MBD3, MCC, MELK, MEN1, MEPCE, MERTK, MET, MFN2, MGAT1, MIA, MIA2, MIA3, MIDN, MINDY3, MINK1, MKNK1, MKNK2, MLKL, MLLT1, MMS19,
MNMIP1, MOB3A, MORC2, MORC3, MOSPD3, MPP1, MPP7, MRPL9, MST1R, MSX1, MSX2, MTMR3, MTOR, MUL1, MUSK, MVB12B, MXD4, MYC, MYH9, MYLK, NAA38, NACC1, NCF1, NCF1B, NCF2,
NCF4, NCK1, NCK2, NCKIPSD, NCOR2, NEBL, NEDD9, NEK2, NEK4, NEK6, NF2, NIM1K, NLK, NME1, NOG, NOTCH1, NOTCH2, NPHP1, NPM1, NR2F2, NRBP1, NTRK1, NTRK2, NTRK3, NUAK1,
NUAK2, NUB1, OSTF1, OTOR, OXSR1, PACSIN1, PAG1, PAK1, PAK2, PAK3, PAK4, PALS2, PARD3, PASK, PCBP2, PCBP4, PCNX3, PDCD1LG2, PDCD6, PDCD7, PDGFRA, PDGFRB, PDIK1L, PDPK1, PDX1,
PECAM1, PELP1, PFAS, PHB1, PHB2, PHKG1, PHKG2, PIAS4, PIDD1, PIK3AP1, PIK3CD, PIK3CG, PIK3R1, PIK3R2, PIM1, PIM2, PIM3, PINX1, PKDCC, PKM, PKMYT1, PKN1, PKN2, PKN3, PLAAT4,
PLCG1, PLCG2, PLD2, PLEKHJ1, PLEKHO1, PLEKHO2, PLK1, PLK3, PML, POMK, PPM1G, PPP1CA, PPP1R13B, PPP1R9B, PPP2R1A, PRAG1, PRKAA1, PRKAA2, PRKACA, PRKACB, PRKACG, PRKAR1B, PRKCA, PRKCB, PRKCD,
PRKCE, PRKCH, PRKCI, PRKCQ, PRKCZ, PRKD2, PRKD3, PRKDC, PRKG1, PRKG2, PRKRA, PRKX, PRKY, PROC, PRP4K, PRSS1, PRSS2, PRSS3, PRSS3P2, PRSS8, PRTN3, PSKH1, PSMD1, PSMD4, PSMD9,
PSTPIP1, PTCH1, PTEN, PTK2, PTK2B, PTK6, PTK7, PTP4A1, PTP4A2, PTP4A3, PTPA, PTPN11, PTPN12, PTPN14, PTPN18, PTPN2, PTPN21, PTPN22, PTPN23, PTPN4, PTPN6, PTPN9, PTPRA, PTPRB, PTPRC,
PTPRE, PTPRF, PTPRG, PTPRH, PTPRJ, PTPRK, PTPRO, PTPRZ1, PXK, PXN, R3HDM4, RABL6, RAC2, RAD23B, RAF1, RARA, RASA1, RASSF7, RB1, RBAK, RBBP4, RBCK1, RBM27, RBM38, RBM42,
RBM5, RELA, RERE, RET, RGS14, RGS16, RGS19, RHOG, RIMBP2, RIMBP3, RIN1, RIN3, RIPK1, RIPK2, RIPK3, RNF10, RNF111, RNF126, RNF145, RNF166, RNF44, ROCK1, ROCK2, ROR1, ROR2,
ROS1, RPA2, RPS23, RPS4X, RPS4Y1, RPS6KA1, RPS6KA2, RPS6KA3, RPS6KA4, RPS6KA6, RPS6KB2, RTN4, RUNX3, RUSC1, RUSC2, RXRA, RXRB, RYK, SACK1G, SAMD1, SAMSN1, SASH3, SBK1, SCAF1, SCARB2,
SCIN, SCYL1, SCYL3, SDC3, SETDB1, SF1, SF3A1, SFN, SFPQ, SFSWAP, SFTPD, SGSM3, SH2B2, SH2D2A, SH2D3C, SH2D5, SH2D6, SH3BP1, SH3BP2, SH3GL1, SH3GLB2, SH3KBP1, SH3RF2, SH3RF3, SH3TC1,
SHANK2, SHANK3, SHB, SHC1, SHD, SIK1, SIK3, SIRT1, SIT1, SKAP1, SKAP2, SKI, SLA, SLA2, SLC8B1, SMAD2, SMAD3, SMAD4, SMARCA2, SMARCA4, SMARCD2, SMG5, SMG9, SMPD1, SNW1,
SNX33, SOCS1, SORBS3, SOX2, SOX7, SPAST, SPTAN1, SQSTM1, SRC, SRCIN1, SRMS, SRPK1, SRPK2, SRRT, SSH3, SSTR2, SSTR3, SSTR4, SSTR5, ST14, STAC, STAC2, STAC3, STAP2, STAT1,
STAT3, STAT5A, STAT5B, STAT6, STK11, STK16, STK17B, STK24, STK25, STK26, STK3, STK32B, STK32C, STK35, STK38, STK38L, STK4, STK40, STKLD1, STRADA, STUB1, STYK1, SUMO1, SUMO2, SUMO3,
SUPT5H, SUPT6H, SYK, TAF6, TAOK1, TAOK2, TAOK3, TAX1BP3, TBCK, TBX5, TCF3, TEC, TECPR1, TEK, TENM1, TESC, TESK2, TEX14, TFAP4, TGFB1, TGFB1I1, TGFBR1, TGFBR2, TIE1, TIGD5,
TIMP2, TJP2, TLK1, TLK2, TLNRD1, TLR3, TMEM115, TMPO, TMPRSS11B, TMUB1, TMUB2, TNF, TNFRSF14, TNFRSF8, TNIK, TNK1, TNK2, TNRC18, TNRC6B, TNS1, TNS2, TOMM34, TP53, TP53BP2, TP53RK,
TP73, TPTE, TRAF2, TRERF1, TRIB1, TRIB2, TRIB3, TRIM28, TRIM35, TRIO, TSC2, TSG101, TTC1, TTLL12, TUBB, TXK, TYK2, TYRO3, UBASH3B, UBC, UBD, UBL4A, UBL7, UBQLN1, UBQLN2,
UBQLN4, UBTD1, UHRF1, ULK1, ULK3, USP11, VASH1, VAV1, VAV2, VAV3, VAX1, VCAM1, VCP, VDR, VHL, VRK1, VRK3, VSIG4, VSIR, WASF1, WBP11, WDR6, WDR77, WIPF1, WIZ,
WNK1, WNK2, WT1, WWP2, YES1, YKT6, YWHAE, YWHAQ, YY1, ZAP70, ZBTB16, ZBTB32, ZCCHC14, ZEB1, ZFAND2B, ZFP1, ZFP28, ZFP36L2, ZFP69B, ZFP90, ZFP92, ZMIZ1, ZNF12, ZNF175, ZNF2,
ZNF212, ZNF219, ZNF235, ZNF248, ZNF26, ZNF285, ZNF286A, ZNF3, ZNF30, ZNF333, ZNF335, ZNF33B, ZNF34, ZNF341, ZNF41, ZNF416, ZNF417, ZNF420, ZNF490, ZNF514, ZNF517, ZNF526, ZNF544, ZNF550, ZNF554,
ZNF580, ZNF584, ZNF585A, ZNF585B, ZNF592, ZNF605, ZNF607, ZNF619, ZNF621, ZNF623, ZNF624, ZNF687, ZNF689, ZNF746, ZNF764, ZNF765, ZNF777, ZNF778, ZNF785, ZNF786, ZNF787, ZNF79, ZNF791, ZNF793, ZNF81,
ZNF850, ZNF853, ZNF879, ZNRF1
